# NKX2-8 (NK2 homeobox 8)

Organism: Homo sapiens
Source: ChEA3 tissue library, breast
Content: genes co-expressed with the factor in samples of this tissue

Co-expressed genes (300):
DLK2, PAX9, THOC3, KRT87P, FBL, CCDC51, TGFBR3L, RP11-364B14.3, CLTB, NOP16, MTX2, KRT81, TNS4, CTB-60B18.23, UBE2S, OR4F21, IL18, RGS20, SLC7A5, CRYGC, YDJC, RP11-195F19.5, ARF4P3, AC009948.7, RP11-690I21.1,
RP11-145A3.4, PGBDF, IGHV3-57, HMGA1P7, RP11-726G23.11, OR2T1, RP3-358H7.1, UNC119, RP11-272J7.6, NPM3, TUBBP8, AC006499.4, SNAI1P1, RP11-586K12.5, MAGEA7P, CSH1, IGKV1OR2-3, RP4-775D17.1, ECEL1P1, CTD-2224J9.7, AC092570.3, S100A10, TMA16, HMHB1, CTD-3051L14.13,
RP4-659I19.1, RP11-615J4.4, OR51A9P, RABAC1, OR51C4P, CSH2, NANOS2, OR51A6P, RP11-282M16.1, RP11-745K9.2, AC006499.5, GAPDHP49, AC006509.4, FAM166AP9, RPL35P9, APOL5, RP11-485B17.9, BPIFC, TGM1, ZYG11AP1, MT1E, TRAV22, CTB-60E11.12, DPP3P1, KRT18P29,
AC018880.1, CTD-2183H9.7, TTLL11, RP11-944L7.6, SERPINA13P, AQP7P3, RANP7, SKOR1, TOR2A, CCND2P1, IFIT1P1, FKBP3, RP11-192I24.1, HAUS1P3, RP11-63P12.2, ST13P6, NOB1, MAGEB3, RP11-537I16.2, TMEFF2, AVPI1, COPS8, RP11-231P20.6, KRT18P15, RP11-1315F8.2,
CAMKMT, NTF4, MTCO2P31, WFDC5, RP11-326I11.1, AVP, FCHO1, SMARCE1P2, TRNP1, CH17-53B9.4, CCDC42, RP3-468B3.4, CELP, RP11-1223D19.5, RP3-431A14.4, RP11-598D12.4, SLC2A6, CIAO2B, CTD-2299I21.1, DRD5P1, FAM231C, RPL14P5, RP11-14J7.7, CPA1, CT47A1,
RP11-72M10.5, CDX1, ANKRD2, PSAPL1, STK31, SDCBP2, PEX12, WDR95P, MAP2K1, ZNF169, FAM166AP2, RP11-549A6.1, RP11-374I15.1, PROSER2, RP11-460B17.1, BTF3L4P1, MRTFA, AC009303.3, RP11-244F12.1, RP11-423H2.1, EIPR1, OR4K4P, HDHD5, BTF3L4P4, VN1R7P,
AKNAD1, DRD5, RABGGTA, FTLP12, AP1S1, KCTD5, OR52J2P, TERF1P3, CLDN24, TVP23BP1, TBC1D3P2, TPI1, DUSP11, KRTAP5-2, NKX3-2, CYP2C61P, MEF2AP1, ZNF534, EIF5A, RP11-323K10.1, AC019178.2, THAP2, PRDX3P2, C1QBP, AQP7P4,
SLC25A3, DYNLL1P4, EXOSC7, OR10G7, IL20RB, RP13-565O16.2, DDT, RP11-157E21.2, QSOX2, GJA3, KRT84, ADISSP, PRR23D1, NMU, GALNT12, CYC1, RP11-529I21.2, PRR23D2, HSF2BP, IGLV3-29, MT2A, POM121L8P, OR5K1, MRPL12, SETP21,
IPMKP1, VDAC1, POM121L1P, PPIAP10, GPR32P1, P2RX5, OR5P4P, CRP, UQCRC1, DTD1, AC007016.3, TMEM177, HARS1, DIPK1C, S100A2, AC013467.1, RP11-864N7.1, NHLH2, RPL8, RP11-1006G14.5, GOLGA8T, HPCAL4, RPL22L1, HNRNPA1P43, PPP5C,
OTUD7A, TNFRSF12A, TFB2M, CTD-2008P7.6, SERPINA9, CLMB, CNGA4, HDAC3, UFSP1, WDR18, S100A16, MRPL23, DNPH1, PFKP, AIPL1, NDUFV2P1, FERRY3, CTC-463N11.1, LTA4H, CHCHD6, PRKAG2, NHP2, IFRD2, ELK2AP, AVEN,
BRS3, FAM90A13, RP11-421N10.1, ANKRD62, DCUN1D5, PDCD5, SDHB, MBIP, AAMP, RP11-244E17.1, GNPATP, C19orf33, OR4A8, RUVBL2, UBE2D2, HADHB, AC012314.1, AC012314.2, AC012314.3, AC012314.4, AC012314.5, AC012314.6, SULT1A4, S100A3, CCT7,
ANXA8, CSK, CH507-42P11.2, RP3-461F17.3, S100A14, TRMT6, BTF3, COX5A, DDX28, SLX9, CLUHP4, EXOSC5, RP11-140C5.3, YARS2, S100A13, MYC, ACAA2, AANAT, STK10, MRPS2, ATP5MC1, ATP5F1D, ABLIM3, REEP4, RP11-573D15.1
